GO term: integrin alpha5-beta1 complex
Species: Canis lupus familiaris
Database: Gene Ontology annotations
Description: An integrin complex that comprises one alpha5 subunit and one beta1 subunit.
Identifier: GO:0034674
Synonyms: alpha5-beta1 integrin complex; VLA-5 complex
Parent terms: is a integrin complex
Aspect: cellular component
Evidence codes: IBA biological aspect of ancestor; IEA electronic annotation

Genes annotated directly (1):
- ITGA5 (integrin subunit alpha 5): part of, IBA; IEA
